GO term: negative regulation of reductive pentose-phosphate cycle
Species: Arabidopsis thaliana
Database: Gene Ontology annotations
Description: Any process that stops, prevents, or reduces the frequency, rate or extent of the reductive pentose-phosphate cycle.
Identifier: GO:0080153
Parent terms: is a negative regulation of biosynthetic process; is a negative regulation of carbohydrate metabolic process; is a regulation of reductive pentose-phosphate cycle; is a negative regulation of photosynthesis
Regulates: negatively regulates reductive pentose-phosphate cycle
Aspect: biological process
Evidence codes: IBA biological aspect of ancestor; IDA direct assay

Genes annotated directly (3):
- CP12-1 (CP12 domain-containing protein 1): acts upstream of or within, IDA PMID:20399532 | involved in, IBA
- CP12-2 (CP12 domain-containing protein 2): acts upstream of or within, IDA PMID:20399532 | involved in, IBA
- CP12-3 (CP12 domain-containing protein 3): acts upstream of or within, IDA PMID:20399532 | involved in, IBA
